Organism: Homo sapiens
Source: Enrichr library MAGMA Drugs and Diseases
Set type: genes mapped to variants associated with a trait
Resource: https://github.com/nybell/drugsets/tree/main/DATA/GENESETS

Genes (13):
GNB3, APOA1, ACE, SLC12A3, ABCC4, TBXA2R, GPR35, GRP, ADD1, SLC12A1, CA2, SLC12A2, TAC1

Gene set: Furosemide
